Organism: Xenopus laevis
Source: Alliance of Genome Resources disease annotations
Evidence codes: IEA electronic annotation

Associated genes (2):
- ret.S (ret proto-oncogene S homeolog): implicated via orthology, IEA based on RET (Hsa)
- ret.L (ret proto-oncogene L homeolog): implicated via orthology, IEA based on RET (Hsa)

Disease: multiple endocrine neoplasia type 2A
A multiple endocrine neoplasia characterized by medullary carcinoma of the thyroid, pheochromocytoma, hyperparathyroidism, and occasionally cutaneous lichen amyloidosis.
Identifier: DOID:0050430
Synonyms: FMTC AND UNCLASSIFIED; MEA 2A; MEA IIa; MEN 2a; MEN2a; MEN 2A syndrome
Parent terms: is a autosomal dominant disease; is a multiple endocrine neoplasia
Child terms with annotated genes: familial medullary thyroid carcinoma (2)
